TCEAL3 (Homo sapiens): relations recorded in curated interaction databases

TCEAL3 interacts with CDC42 (BioGRID) [PMID 31478661]; ETS1 (IntAct) [PMID 20195357]; HNF4A (BIND) [PMID 14988562]; HSPA8 (BioGRID) [PMID 32687490]; TCEAL5 (BioGRID) [PMID 33961781]; TXNDC9 (BioGRID) [PMID 35831314]; UBA2 (BioGRID) [PMID 35831314].